Organism: Homo sapiens
Source: CellMarker 2.0
Tissue: Taste bud
Condition: normal

Marker genes (1):
- LGR6 (leucine rich repeat containing G protein-coupled receptor 6): experiment (PMID 32775619)

Cell type: Stem cell, Taste bud
Cell Ontology: CL:0000034
Papers: LGR6 Promotes Tumor Proliferation and Metastasis through Wnt/β-Catenin Signaling in Triple-Negative Breast Cancer. Molecular therapy oncolytics 2020 (PMID 32775619)
